Organism: Homo sapiens
Source: ChEA3 tissue library, liver
Content: genes co-expressed with the factor in samples of this tissue

Co-expressed genes (300):
EEF1D, ZNF696, SACK1H, JRK, SCRIB, PPP1R16A, ZSWIM9, ZBTB45, GLI4, ZFTRAF1, HSF1, TSNARE1, WDR24, MROH1, GPAA1, OPLAH, TIGD5, VPS51, CPSF1, E4F1, ZNF205, PUF60, ZNF219, NAA60, SIX5,
GTF2IP13, SLC4A2, ZBTB45P2, BOP1, LBX2, SPNS1, HCG9P5, PARP10, PELI3, ZNF707, CICP14, MANEAL, ASB16, CAPN15, LRRC14, ZFAT, RP11-291L22.9, TONSL, CEP131, APBA3, WDR81, MYH14, RECQL4, SPDYE6, C2CD4D,
GAPDHS, PRPF31, THEM6, CROCCP3, MTX1, SHARPIN, RBM19, GSDMD, DIS3L2, OGFOD2, BTBD2, ZNF316, SYP, GRINA, FAM222A, ADCK5, HSPB1, KCNG2, RPTOR, DHX34, EHMT2, ZC3H3, HGH1, PCBP1, MAZ,
TRIOBP, PDPK2P, ALKBH6, INTS1, RP11-106M3.2, SPATC1, SDHAP1, RAB43, MBLAC1, FLRT1, WIZ, PPP1R37, ZNF517, FBXL6, SCLY, HS1BP3, AC131097.4, MDC1, TNRC18, ZBTB7B, SLC12A9, ZNF282, ZBTB32, FKBP4, ZNF785,
C6orf47, GRAMD1A, ZNF687, RNF26, KIAA1614, FBXW8, SSPOP, MAPK8IP2, SLC68A1, ZNF142, MGRN1, CPSF1P1, WDR97, TSPEAR, FBXL19, KIFC2, AC138035.3, RRS1, FBXW10B, RNPEPL1, TOP1MT, TSC2, KATNIP, RP11-460E7.8, ABCD1,
AMDHD2, PGAM2, CLCN7, NEURL4, VPS28, UNKL, RP11-551L14.8, NRBP2, KCNJ4, ALX3, ABCB8, MICE, GPS2, ZBTB45P1, VPS52, PLOD3, RP11-514P8.6, CTD-3088G3.8, MROH6, RP11-1212A22.1, SLC12A5, CSPG4P11, CROCC, MAPK8IP1, BANP,
AARS2, CACTIN, CSPG4P10, CCDC150P1, PFN1P4, BTG1P1, FZR1, EXOSC4, SPDYE15, HDAC5, IMPDH1P6, CTC-250P20.2, COG7, AC005154.7, AP000347.4, PKD1P1, TEX14BP, JMJD8, DCST1, KNOP1, RPS6KB2, GFER, PAX8, BEND3P3, COX8A,
SPDYE2, RP11-250H24.2, SPDYE2B, BRAT1, AP5Z1, PFN1P8, RP11-10K17.3, R3HDM2, SHISAL2A, BAHD1, CFAP410, OR6E1P, HMGN2P28, MARK4, RBM42, BMS1P22, THTPA, CICP16, ALDH16A1, FP325331.1, TRMT61A, LINC03124, RP11-1281K21.2, ZNF444, LZTR1,
DHX16, MYADML2, BEND3P1, CHFR, PKD1P6, NUTM2A, RP11-574E24.3, ZNF784, SYNM, AC009120.3, RP11-763B22.7, SRCIN1, RP11-435F17.3, MATN1, RITA1, ENPP7P7, GUSBP9, SPDYE1, AMPD2, AF011889.5, PYCR3, AC004840.8, POLDIP2, NLRP11, VPS11,
SLC27A1, SLC5A10, NAIF1, MNT, NOL12, CUL9, FGFRL1, OR2A1, TOMM40, NSFL1C, IGSF8, AC018804.6, SETD1A, LYNX1, ZNRF2P2, PRRT3, TAOK2, PFN1P6, CCNQ, TSSK6, RPL23AP34, EDC4, CTC-281F24.5, CICP4, IRF2BP1,
LDC1P, AC007326.1, TAC4, MCM3AP, AKT2, RP11-141C7.2, POLRMT, SUV39H1, AJM1, PFN1P3, RP11-407P15.1, RP11-894J14.5, CERS2, RP11-330M2.4, LRFN3, RP11-472I20.5, RIOX1, TIRAP, PLEC, PCBP2, AP000347.2, RP11-141C7.5, STRIP1, CC2D1A, RP11-274B21.13,
CDC42EP4, EEF1DP2, ANO8, TEPSIN, TAS2R12P, CHRNB2, PTCHD3P1, CD101, CDRT15P1, CATSPERZ, TPBGL, INO80B, EXOC3, RP11-576N17.3, PPP1R9B, TMEM191B, RP11-763B22.3, RP11-958N24.1, ZNF623, PTPN23, DNASE1L2, RP11-236F9.2, RP11-456N14.6, RPL13AP25, BRI3BP

Transcription factor: ZFP41 (ZFP41 zinc finger protein)
